promoter-specific chromatin binding
Arabidopsis thaliana, Gene Ontology annotations

Binding to a section of chromatin that is associated with gene promoter sequences of DNA.

Identifier: GO:1990841
Parent terms: is a chromatin binding
Aspect: molecular function
Evidence codes: IBA biological aspect of ancestor; IDA direct assay; IEA electronic annotation; IPI physical interaction

Genes annotated directly (18):
- AT1G02740 (MRG family protein): enables, IPI with FT PMID:25211338; IBA; IEA
- AT2G01060 (myb-like HTH transcriptional regulator family protein): enables, IDA PMID:41332135
- AT4G37280 (MRG family protein): enables, IPI with FT PMID:25211338; IBA; IEA
- EMB1135 (RING/FYVE/PHD zinc finger superfamily protein): enables, IDA PMID:27680998
- G2484-1 (G2484-1 protein): enables, IDA PMID:37676567; IBA
- HSFA2 (heat shock transcription factor A2): enables, IDA PMID:30778176
- LBD16 (lateral organ boundaries-domain 16): enables, IPI with AT4G37295 PMID:30581155
- MYB11 (myb domain protein 11): enables, IPI with FLS1 PMID:33831169
- MYB21 (myb domain protein 21): enables, IPI with FLS1 PMID:33831169; IEA
- MYB24 (myb domain protein 24): enables, IPI with FLS1 PMID:33831169; IEA
- MYB57 (myb domain protein 57): enables, IPI with FLS1 PMID:33831169
- PHYB (phytochrome B): enables, IDA PMID:27789797
- PIF4 (phytochrome interacting factor 4): enables, IPI with ERF1 PMID:32967288
- PIL6 (phytochrome interacting factor 3-like 6): enables, IPI with ERF1 PMID:32967288
- RD26 (NAC (No Apical Meristem) domain transcriptional regulator superfamily protein): enables, IDA PMID:29659022
- RGA1 (GRAS family transcription factor family protein): enables, IDA PMID:29255112; IPI with DWF4 PMID:29255112
- TAFII15 (TBP-associated factor II 15): enables, IBA
- TRB1 (telomere repeat binding factor 1): enables, IDA PMID:26721861
